Organism: Homo sapiens
Source: ChEA3 tissue library, lymphatic
Content: genes co-expressed with the factor in samples of this tissue

Co-expressed genes (300):
CEBPB, CITED4, VASN, TPPP, RXRA, GAA, MIDN, ZNF358, GRINA, PNPLA2, PRKACA, OSGIN1, CDA, BCL3, SLC66A2, SCARF2, AJM1, CSNK1D, RASD1, SLC25A25, SERPING1, NGFR, MYOM1, UBALD1, NRBP2,
F10, OAF, SLC7A2, LRP3, PHC2, DVL1, SLC16A14, SIK2, DGAT1, NOL3, H6PD, IDUA, ZBTB7B, SMUG1P1, CH507-42P11.8, GNPTG, NPEPL1, KLF16, AKR1C2, INF2, TOM1, AGT, WDR13, TMEM150A, TMEM37,
RP11-736N17.9, CDC42EP1, TSKU, CUEDC1, SLC12A7, MTND4P19, NNMT, TNS2, SHC2, ACAP3, CEBPD, FNDC4, HAL, MATN4, C2, FAM20C, F5, GCKR, PAM16, RTL5, ARHGEF10L, POR, TLE2, SDCBP2, EVA1C,
MUC13, SLC25A23, ANGPTL4, KLHL21, HSF4, A1CF, ARG1, DECR2, WBP2, HYAL1, LCAT, CPS1, SBNO2, TNXA, PLPPR2, RP5-966M1.6, ABCC6, SLC17A9, S100P, ECHDC2, INAFM1, MMP15, AKR7L, SELENOO, C1S,
RDH5, ASGR2, KLF15, ALDH2, MST1P2, GPD1, FGFR4, HS6ST1, OR10J6P, ITIH4, NAGLU, BDKRB1, IER5L, NME4, PHYH, NHERF2, RAP2CP1, PCK1, KIFC3, PGAP6, RBPMS, FAM89B, C5, SIN3B, RP11-339F13.2,
ABCC2, GRAMD4, GLT1D1, KLHL29, FAM174C, MGST1, SLC67A1, MST1, CTIF, GRB14, KAAG1, SALL1, ZNF467, TPSG1, METTL25B, SDS, ASPG, C1RL, CDHR2, FCGRT, SLC26A1, BTBD16, CYP2C18, ZNF703, ARL4D,
ATOH7, APCS, ABCC3, PLVAP, GAS2L1, CXCL16, OAT, PPARGC1A, ECHDC3, PAH, ULK1, CYGB, SDF4, COL5A3, CIMAP1B, OBSL1, TP53INP2, CYP2C8, CD14, MGLL, CEP170B, CYP21A1P, NSMF, TRIM15, PROS1,
CLUH, CHRD, COMTD1, ASGR1, FAM43B, ABLIM2, CREB3L1, STBD1, RFNG, DCDC2, ATP5F1D, FGA, FSTL3, CFI, FBXL21P, C1R, HSD17B3, TOLLIP, TNRC18, MROH6, SLC33A2, ARSL, SLC30A10, MTG2, LRG1,
CYP2C9, ASS1, C2orf72, CTD-2108O9.4, LTBR, ALDH4A1, KNDC1, RP11-400G3.5, SMOC1, ACBD4, MSRB1, ENKD1, MCRIP2, EPHX1, APOC4-APOC2, GDA, RPH3AL, CHCHD10, MTSS2, BICRA, CD99L2, NACC2, PIGQ, FGB, GK,
DOK4, APOE, HPN, APOB, NOXA1, TNFAIP2, GUCA2B, ACKR1, PNKD, FGG, MLLT1, TM4SF4, MOGAT1, REEP6, EPS8L3, SLC25A18, LTBP4, RIDA, F7, SHROOM1, C6, CTB-96E2.2, CAMSAP3, SLC17A1, DEPDC7,
C8A, PLIN5, PLXNB1, SPIRE2, DEFB1, CD248, IGFBP4, C11orf96, KIFC2, STPG3, ORM1, LOXL1, HNF1A, MARCHF2, NFATC4, NR1H4, ZDHHC11B, NRG2, TRMT61A, GOT1, TYMP, CACNA1H, CRISPLD2, FAM167B, PILRB,
CHST1, RP11-5A19.5, RAB20, ACCS, CYTH2, RHBDD2, GLI4, RILP, IRS2, HGD, ETNPPL, MAT1A, ANO8, VTN, NGEF, LBP, TRMT112P4, KCNE4, MLXIPL, ACSS3, GPT, MT1E, ORM2, NPDC1, TNFRSF1A

Transcription factor: RARA (retinoic acid receptor alpha)
